Organism: Homo sapiens
Source: ChEA3 tissue library, muscle
Content: genes co-expressed with the factor in samples of this tissue

Co-expressed genes (300):
MRPL38, ATG4D, AURKAIP1, HSF1, PTGES2, CLUH, MOB2, ARAF, MAF1, FASTK, NDUFS8, TMEM201, NDUFV1, UBL4A, CHCHD10, ZNF511, MDH2, BCL7B, EEFSEC, CLTB, CPTP, ATP5F1D, VPS4A, ZNF358, ECSIT,
UBL7, TIMM44, RILP, ZNF524, GTPBP6, GPKOW, NLRX1, KEAP1, METTL25B, PMF1, BAG1, ARHGEF10L, PEX5, SLC25A11, NUDT8, FBXW4, RPP25L, DEXI, RNF10, MAP3K10, IFRD2, SSU72, FLII, UCK1, CUEDC1,
ECI1, FUZ, DVL1, MRPL12, UBAC1, DENND4B, ALAS1, ACADS, TECR, CARM1, GRK2, MAPK12, SHARPIN, SPSB3, ZNF672, MAP2K7, PGP, SH2B2, CYC1, ORAI1, NSUN5, MCRIP2, CUEDC2, CRAT, KCTD2,
FXYD1, PREB, RSAD1, AIMP2, MRPS24, FRS3, SNRNP25, TMEM11, NOL3, PDK2, UBXN1, USF2, ESRRA, LMO1, ASB10, ST3GAL3, R3HCC1, TESK1, MACROD1, FBXW5, RXRA, SGTA, DECR2, PRICKLE3, IPO13,
DBNDD1, NOSIP, PTPA, MAP2K2, FOXO4, PPP1R3F, HDAC11, EIF3G, DCXR, KYAT1, DHPS, PLPP7, EEF1A2, DMTN, MUL1, APEH, LRRC20, STK25, SIRT3, RNF220, THRA, C6orf136, POLRMT, PWWP2B, REPIN1,
ZNF784, BABAM1, WDR62, UCKL1, SEMA4D, TRAP1, ZER1, PCIF1, CCDC28B, KRT8P12, DGAT1, TOM1, THEM6, TBC1D17, NDUFB10, GAMT, ENDOG, COX6A2, NDUFS3, STK40, NDUFS2, DNAJC11, HCFC1R1, THAP7, LRRC14B,
BAG3, PPM1J, TACO1, PROB1, CFAP46, SLC35A4, SCN1B, TAFAZZIN, NDUFB7, ABHD14A, MECR, ZC3HC1, FAM89B, NECAB3, ALDOA, NEURL1, PLEKHM2, LDHD, C19orf47, MAP2K3, TCAP, ABCF3, IDH3B, RNF31, TMEM143,
ACADVL, CNKSR1, WDTC1, FBRSL1, NR1H2, PANK4, FO538757.1, IMPA2, CCDC22, PERM1, TSSC4, PMVK, USP19, SLC6A8, KCNJ11, FAM50B, LSM10, ZNF76, MRPS18B, EIF2B5, FHOD1, DCAF11, NT5M, CHMP6, PEX14,
BTBD6, UQCRC1, HAGH, DUS1L, ATG9A, JSRP1, DUSP26, KIF1C, PGAM2, HEXIM2, MYADML2, TSR3, TMEM94, DNAJB2, BORCS6, ILRUN, TLE5, SHISA4, ACO2, DNAJA3, CCDC106, STK11, ISOC2, MPND, DUSP13B,
SPATA2, POLL, PLCD3, MRPL41, MRPL34, TADA2B, STARD10, SBK1, COQ9, PITHD1, REXO4, NDUFB9, CTDNEP1, PRADC1, KCNJ12, DGCR6L, TOMM40L, PACS2, MED24, HIRIP3, PPP1R1A, MIIP, IDH3G, HDHD5, PDE4A,
URGCP, CDC34, PSMF1, TMEM205, ALKBH7, CBX7, SNAI3, GOT2, PTP4A3, EXOC3, ECH1, EIF3K, SLC2A4RG, DBNDD2, COX8A, MARCHF2, GYS1, CISD3, C3orf18, COX4I2, MLST8, THAP11, SMTNL2, NUDCD3, RGL2,
ADSS1, KLHDC3, NDUFB11, CDK11B, ASB12, SURF1, RPUSD3, SARS2, IDH2, SLC37A4, SYNGR2, S100A1, EPS15L1, ECHS1, FOXRED1, GSTM4, FITM1, DEDD, ZNF787, TLE2, MAPKAPK3, TUSC2, KCNA7, NPEPL1, PRPF40B

Transcription factor: THAP4 (THAP domain containing 4)
